ESCRT II complex
Dictyostelium discoideum, Gene Ontology annotations

An endosomal sorting complex required for transport and functions downstream of ESCRT I complex. It consists of the class E vacuolar protein sorting (Vps) proteins and is required for the membrane recruitment of ESCRT III complex and binds to ubiquitinated cargoes.

Identifier: GO:0000814
Parent terms: is a ESCRT complex; is a membrane protein complex; part of endosome membrane
Aspect: cellular component
Evidence codes: IBA biological aspect of ancestor; IEA electronic annotation; ISS sequence or structural similarity

Genes annotated directly (3):
- vps36 (vacuolar protein sorting 36): part of, IEA; IBA; ISS PMID:16766083
- vps25 (vacuolar protein sorting 25): part of, IEA; IBA; ISS PMID:16766083
- vps22 (EAP30 family protein): part of, IEA; IBA; ISS PMID:16766083
